Venous Thrombosis
Homo sapiens, DisGeNET, all sources

UMLS: C0042487
Class: Pathologic Function

Score 0.3 or more (22):
F2, F5, F7, JAK2, PROC, PIGM, SERPINC1, F8, MTHFR, F13A1, TFPI, SERPINA10, CSF2, EPO, F3, F13B, FGA, KDR, LPA, PLAT, PLAU, PLG

Score 0.1 to 0.3 (76):
- SERPINE1 (serpin family E member 1)
- IL1A (interleukin 1 alpha)
- IL1B (interleukin 1 beta)
- IL18 (interleukin 18)
- MMP2 (matrix metallopeptidase 2)
- MMP3 (matrix metallopeptidase 3)
- MMP9 (matrix metallopeptidase 9)
- CCL2 (C-C motif chemokine ligand 2)
- CXCL6 (C-X-C motif chemokine ligand 6)
- TBXA2R (thromboxane A2 receptor)
- VCAM1 (vascular cell adhesion molecule 1)
- ADAMTS13 (ADAM metallopeptidase with thrombospondin type 1 motif 13)
- FGG (fibrinogen gamma chain)
- IL10 (interleukin 10)
- CYP4V2 (cytochrome P450 family 4 subfamily V member 2)
- ABO (ABO, alpha 1-3-N-acetylgalactosaminyltransferase and alpha 1-3-galactosyltransferase)
- ACVRL1 (activin A receptor like type 1)
- FAS (Fas cell surface death receptor)
- ATP1B1 (ATPase Na+/K+ transporting subunit beta 1)
- C4A (complement C4A (Chido/Rodgers blood group))
- CALR (calreticulin)
- CBS (cystathionine beta-synthase)
- CCR1 (C-C motif chemokine receptor 1)
- CTLA4 (cytotoxic T-lymphocyte associated protein 4)
- ENG (endoglin)
- EPOR (erythropoietin receptor)
- F11 (coagulation factor XI)
- FGB (fibrinogen beta chain)
- GDF2 (growth differentiation factor 2)
- GNAQ (G protein subunit alpha q)
- HBB (hemoglobin subunit beta)
- HLA-B (major histocompatibility complex, class I, B)
- HLA-DPA1 (major histocompatibility complex, class II, DP alpha 1)
- HLA-DPB1 (major histocompatibility complex, class II, DP beta 1)
- IDH1 (isocitrate dehydrogenase (NADP(+)) 1)
- IDH2 (isocitrate dehydrogenase (NADP(+)) 2)
- IL12A (interleukin 12A)
- KIF11 (kinesin family member 11)
- SMAD4 (SMAD family member 4)
- MEFV (MEFV innate immunity regulator, pyrin)
- MPL (MPL proto-oncogene, thrombopoietin receptor)
- MYBPC3 (myosin binding protein C3)
- NDUFS3 (NADH:ubiquinone oxidoreductase core subunit S3)
- PDGFRA (platelet derived growth factor receptor alpha)
- PRTN3 (proteinase 3)
- PTH1R (parathyroid hormone 1 receptor)
- PTPRJ (protein tyrosine phosphatase receptor type J)
- SAA1 (serum amyloid A1)
- SELP (selectin P)
- SPI1 (Spi-1 proto-oncogene)
- STAT4 (signal transducer and activator of transcription 4)
- SURF4 (surfeit 4)
- THPO (thrombopoietin)
- TLR4 (toll like receptor 4)
- TP53 (tumor protein p53)
- KLRC4 (killer cell lectin like receptor C4)
- USP8 (ubiquitin specific peptidase 8)
- SH2B3 (SH2B adaptor protein 3)
- SLC19A2 (solute carrier family 19 member 2)
- CELF1 (CUGBP Elav-like family member 1)
- NUP160 (nucleoporin 160)
- FNBP4 (formin binding protein 4)
- PTPN22 (protein tyrosine phosphatase non-receptor type 22)
- NME7 (NME/NM23 family member 7)
- ERAP1 (endoplasmic reticulum aminopeptidase 1)
- TET2 (tet methylcytosine dioxygenase 2)
- AGGF1 (angiogenic factor with G-patch and FHA domains 1)
- KBTBD4 (kelch repeat and BTB domain containing 4)
- CCDC181 (coiled-coil domain containing 181)
- CDH23 (cadherin related 23)
- IL23R (interleukin 23 receptor)
- STKLD1 (serine/threonine kinase like domain containing 1)
- F11-AS1 (F11 antisense RNA 1)
- UBAC2 (UBA domain containing 2)
- IL12A-AS1 (IL12A antisense RNA 1)
- LINC00970 (long independently transcribed non-coding RNA 970)

Score below 0.1, mostly text-mined (19):
F12, PROS1, THBD, ESR1, PROCR, AGT, AQP2, COMT, ACE, ESR2, F9, GPX3, LEP, MTRR, TNFRSF11B, PTGIR, VWF, PROZ, P2RY12
